Transcription factor: CXXC5 (CXXC finger protein 5)
Species: Homo sapiens
Database: ChEA3 tissue library, lymphatic
Content: genes co-expressed with the factor in samples of this tissue

Co-expressed genes (300):
SYK, HLA-DOB, TCF3, STAT6, BLK, ST14, MAGEF1, CD79B, PABPN1, HLA-DMB, TLR10, ST6GAL1, MARCKSL1, NAB2, SPIB, CD79A, CCDC106, BLNK, BTK, NPM1P25, HLA-DRA, ANGPTL6, POU2F2, MRPS25, HLA-DOA,
SMARCB1, HLA-DMA, RMI2, REPIN1, LYN, PAX5, RABEP2, STRBP, ALDH5A1, HLA-DPB1, HNRNPD, CD22, NCF1C, E2F5, SYMPK, CSK, KLHL14, BASP1, CNPY3, CD180, ANP32A, KDM4B, LPAR5, KCNC3, RPL6,
SMARCD1, CD19, SMARCA4, NCF1B, VANGL2, TFEB, RP11-330H6.5, ZNF395, KMO, CLEC17A, GM2A, RP11-876N24.1, AGMAT, HNRNPA3, NAGK, BANK1, MZB1, BCL11A, POU2AF1, CBFA2T3, ADNP, CYB561A3, HDAC1, SEMA7A, KHDRBS1,
UBTF, RNF220, TNFSF13, BAG6, RCC2, RUFY1, DTX1, HIVEP3, SEPTIN9, HLA-DQB1, VAV2, CD37, RP11-2C24.9, CYBB, EIF2AK1, PTPN6, CHMP7, AKT2, NAPSB, LY86, IFNGR2, GGA2, TOP1MT, AKR1A1, NADK,
PATZ1, IFI30, PSME3IP1, PRSS42P, CHERP, TNFRSF13B, SMARCC1, PPP4C, OXER1, OSBPL11, TCL1A, FCHSD2, NAT10, FCRLA, HVCN1, SYVN1, ZNF804A, NIBAN3, PARP1, RALGPS2, NCF1, MTMR4, DUSP22, U2AF2, SLC12A3,
DHTKD1, ELAVL1, SET, PNN, CLECL1, BTNL2, TAF15, PABPC1L, ATP2A3, QRSL1, SPI1, FIZ1, ZNF135, GRB2, FBXO46, LSM14B, UNC93B1, PLD4, BCAS4, HNRNPA2B1, ANP32B, PPAN, CD1D, NFKBIE, RBM38,
CDCA7L, MMP11, ZNF418, GID8, MS4A1, CTSZ, USP11, CD40, LIMD2, PTP4A3, ELL3, EHMT2, DTNBP1, CERS4, H3-3A, DOT1L, SLC2A11, ZFP62, ACP5, PDCD7, RUBCNL, SRSF9, ANKRD13A, ALDH16A1, FCRL3,
VARS2, TMT1A, CARD11, PBX2, GATD1, CD72, COL9A3, DERL3, RCCD1, HLA-DRB3, RBP5, RBM17, CRB2, IRF8, POLD4, APEX1, BAP1, ZNF827, ZACN, UPF3A, PRCD, DNM2, CHD7, SSU72, GLYR1,
SART1, WDR33, RNASE6, FCMR, MEP1A, DNMT3A, RBM6, DVL3, DHFR, IL18BP, NLRP14, FAM30C, CD74, CTB-50L17.10, MS4A14, FCRL2, CPXM1, TLR9, MYO1E, AP000349.1, AP000349.2, ATP13A1, GRK3, MEN1, ITPA,
RASSF6, DDX51, CELSR1, VPREB3, KIF26B, DDX54, PIK3R2, SAMD1, DOK3, ILF3, IDH2, RP11-848P1.7, CNPPD1, RAB11B, HLA-DQA1, PDE6B, ZNF860, HNRNPDL, PRKCB, SMG9, RBMXL2, PTOV1, WNT10A, USP4, RASGRF1,
CYBA, ZNF444, UBE2O, SIT1, SMIM24, NCOR2, ROPN1B, SWAP70, CEPT1, RPL8, YBX1, SMG7, ORAI2, TSPAN33, SETD1A, CTCF, AMER1, SIPA1L3, CFAP73, HPS4, GSAP, APBB1IP, HNRNPA1, NRROS, MYBPH,
USE1, PHF23, PRPF19, HLA-DRB1, SLC25A6, ZNF787, CARMIL2, NSUN5P1, FUS, TIMELESS, VHL, BHLHE41, PUS1, MEF2B, SLC2A5, WARS1P1, NUDT1, TRMT2A, IGLC4, SP140, HLA-DPA1, GRAPL, TBC1D27P, FAM81A, LINC03040
